# GO0009743 response to carbohydrate stimulus

Organism: Homo sapiens
Source: miEAA, miRWalk GO mature

microRNAs (15):
hsa-miR-455-3p, hsa-miR-26b-5p, hsa-miR-92a-3p, hsa-miR-21-5p, hsa-miR-25-3p, hsa-miR-222-3p, hsa-miR-125b-5p, hsa-miR-34a-5p, hsa-miR-124-3p, hsa-miR-9-5p, hsa-miR-30d-5p, hsa-miR-132-3p, hsa-miR-328-3p, hsa-let-7b-5p, hsa-miR-7-5p
